GO term: snRNA binding
Species: Caenorhabditis elegans
Database: Gene Ontology annotations
Description: Binding to a small nuclear RNA (snRNA).
Identifier: GO:0017069
Synonyms: small nuclear RNA binding
Parent terms: is a RNA binding
Child terms with annotated genes: U6 snRNA binding (4); U1 snRNA binding (4); U2 snRNA binding (4); U4 snRNA binding (3); U5 snRNA binding (2); U7 snRNA binding (2); 7SK snRNA binding (1)
Aspect: molecular function
Evidence codes: IBA biological aspect of ancestor; IEA electronic annotation

Genes annotated directly (4):
- parn-2 (Target of EGR1 protein 1): enables, IBA
- rbm-42 (RNA-binding protein 42): enables, IBA
- Y17G7B.18 (putative RNA methyltransferase Y17G7B.18): enables, IBA
- Y39E4B.6 (IK cytokine;Smad nuclear-interacting protein 1): enables, IEA

Further genes annotated to more specific terms (17):
B0205.15, C49H3.4, eftu-2, gut-2, K07A1.15, lsm-4, mog-2, prp-4, prp-8, rbm-22, rnp-2, rnp-3, rnp-4, rnp-7, sart-3, snrp-3, teg-4
